Organism: Methylotuvimicrobium buryatense 5GB1
Source: iModulonDB, dataset modulome
Method: independent component analysis of an RNA expression compendium
Expression variance explained: 0.44%

Member genes:
- EQU24_RS18585: hypothetical protein [Replication, recombination and repair]
- EQU24_RS20510: hypothetical protein
- EQU24_RS20765: phosphatase PAP2 family protein [Lipid transport and metabolism]

iModulon: 4 iModulon
Category: Uncharacterized
